Pathway: Tirofiban Action Pathway
Species: Rattus norvegicus
Database: PathWhiz, Enrichment Map gene sets
Identifier: PW000293
Note: members projected from human orthologs

Genes (1):
Itga2b
